Organism: Mus musculus
Source: Gene Ontology annotations
Aspect: molecular function
Evidence codes: EXP inferred from experiment; IBA biological aspect of ancestor; IEA electronic annotation; IMP mutant phenotype; ISO sequence orthology

Genes annotated directly (2):
- Nudt16 (nudix hydrolase 16): enables, IMP (occurs in fibroblast) PMID:20081199
- Itpa (inosine triphosphatase (nucleoside triphosphate pyrophosphatase)): enables, EXP PMID:17090528; IMP PMID:20081199; IBA; IEA; 1 more

GO term: dITP diphosphatase activity
Catalysis of the reaction: dITP + H2O = dIMP + H+ + diphosphate.
Identifier: GO:0035870
Synonyms: 2'-deoxyinosine-5'-triphosphate pyrophosphohydrolase activity; deoxyinosine triphosphate pyrophosphatase activity; dITP pyrophosphatase activity
Parent terms: is a nucleoside triphosphate diphosphatase activity
